endosome transport via multivesicular body sorting pathway
Drosophila melanogaster, Gene Ontology annotations

The directed movement of substances from endosomes to lysosomes or vacuoles by a pathway in which molecules are sorted into multivesicular bodies, which then fuse with the target compartment.

Identifier: GO:0032509
Synonyms: endosome transport via MVB sorting pathway
Parent terms: is a endosomal transport; is a multivesicular body sorting pathway
Child terms with annotated genes: endosome to lysosome transport via multivesicular body sorting pathway (5); late endosome to vacuole transport via multivesicular body sorting pathway (25)
Aspect: biological process
Evidence codes: IBA biological aspect of ancestor; IEA electronic annotation; IMP mutant phenotype; ISS sequence or structural similarity

Genes annotated directly (18):
- AnxB9 (Annexin B9): involved in, IMP PMID:21878499; IBA
- Chmp1 (Charged multivesicular body protein 1): involved in, ISS; IBA
- CHMP2B (Charged multivesicular body protein 2b): involved in, IBA
- Hrs (Hepatocyte growth factor regulated tyrosine kinase substrate): involved in, IMP PMID:11832215
- Ist1 (Ist1): involved in, ISS
- kst (karst): involved in, IMP PMID:21878499
- l(2)gd1 (lethal (2) giant discs 1): involved in, IMP PMID:33349255
- lsn (larsen): involved in, IMP PMID:19571114
- Rab5 (Rab5): involved in, IMP PMID:28420712
- shrb (shrub): involved in, IMP PMID:19571114; IMP PMID:22162134; IMP PMID:33349255
- Vps2 (Vacuolar protein sorting 2): involved in, IMP PMID:19571114; IBA
- Vps20 (Vacuolar protein sorting 20): involved in, IMP PMID:19571114
- Vps24 (Vacuolar protein sorting 24): involved in, IBA
- Vps25 (Vacuolar protein sorting 25): involved in, IMP PMID:16256745
- Vps28 (Vacuolar protein sorting 28): involved in, IMP PMID:19571114; IEA
- Vps36 (Vacuolar protein sorting 36): involved in, IEA
- Vps60 (Vacuolar protein sorting 60): involved in, ISS
- Vta1 (Vesicle trafficking 1): involved in, ISS

Further genes annotated to more specific terms (14):
Bulli car Ccz1 CG2224 CG5498 Mon1 mop Mvb12 Rab7 Stam TSG101 Vps37B Vps4 Vsp37A
